Disease: myostatin-related muscle hypertrophy
Species: Rattus norvegicus
Database: Alliance of Genome Resources disease annotations
Description: A muscle tissue disease characterized by increased muscle bulk and strength that has material basis in homozygous mutation in the MSTN gene on chromosome 2q32.2.
Identifier: DOID:0111072
Synonyms: MSLHP; MSTN-RELATED CONDITION; muscle hypertrophy syndrome
Parent terms: is a muscle tissue disease; is a Hypertrophy
Evidence codes: IEA electronic annotation

Associated genes (1):
- Mstn (myostatin): implicated via orthology, IEA based on MSTN (Hsa), Mstn (Mmu)
